Organism: Mus musculus
Source: Alliance of Genome Resources disease annotations
Evidence codes: IEA electronic annotation

Associated genes (1):
- Yars1 (tyrosyl-tRNA synthetase 1): implicated via orthology, IEA based on TYS1 (Sce)

Disease: multisystem proteinopathy
A motor neuron disease that has material basis in some inheritance and affects muscle, bone, and the nervous system.
Identifier: DOID:070355
Parent terms: is a motor neuron disease
